# Cardiac defects

Organism: Homo sapiens
Source: DisGeNET, all sources
Class: Disease or Syndrome

Score 0.3 or more (1):
- MEIS2 (Meis homeobox 2)

Score below 0.1, mostly text-mined (61):
GATA4, TBX1, DGCR, CITED2, HEY2, PTPN11, TBX5, JAG1, CBL, NKX2-5, ACE, DMPK, RCAN1, ERBB4, FGFR2, FLNA, GATA6, NRG1, HIF1A, HPX, HTC2, LMNA, LPA, MMP2, MYH10,
NFATC1, NOS3, NOTCH1, SCN5A, SOS1, TBX3, TCF21, TEK, NR2F2, ZIC3, LZTR1, CDK13, APLN, HAND2, MYOT, REC8, DGCR2, TXNRD2, WDFY3, HIC2, SIRT1, MTG2, PDLIM3, SLC50A1, CFC1,
STRA6, SMYD3, WNK1, SOX7, TMEM87B, SPNS2, OSR1, NEIL2, MIR182, MIR184, MIR34A

UMLS: C0741916
